# ZBED3 (zinc finger BED-type containing 3)

Organism: Homo sapiens
Source: ChEA3, ARCHS4 co-expression library
Content: the 300 genes whose expression follows the factor's most closely across public RNA-seq samples

Co-expressed genes (300):
NFIC ATN1 SORD LARP1 MT-ND4 MYB ZNF664 HCFC1 ZNF877P MACROH2A1 HNRNPUL1 NFIX ZMIZ1 DVL3 PRICKLE4 RPL37 POM121 REPIN1 NPR3 B2M ERG MT-ND5 PCBP2 FUS FBRSL1
PNPLA2 OR4C1P RPRD2 CPSF7 HOXA5 MT-ND2 PRR12 SAMD11 TNS2 MSI2 EPHX1 RPS4X DHFR SRCAP CD34 PRRC2A PSMA6P4 FGFRL1 AOC3 RPL22L1 PCGF2 WIZ RNF187 SOX12 SF1
OR2T34 SELENON NCOR2 MTA1 MT-ND6 LRP5 ARSH FOXP4 GATAD2B ATXN2L SRRM2 OR7E111P ST13 ARID1A DEFB105A GPD1 MAZ AQP7 WNK1 VKORC1L1 PTMS GPAM SEMA3G ADIPOQ ZNRF1
ATP5MFP1 MTCL2 MT-ND3 CIDEC HIPK2 TMED8 TAF15 PC MYL12A KNOP1P2 HNRNPD YLPM1 MT-ND1 MDC1 CD164 GNAS PRPF8 PLIN1 FAM120A GTPBP6 EMP3 PRRC2B DND1 OR2T3 BTBD2
FZD4 PAQR4 APEX1 BAHCC1 CTDNEP1 RPS2 ACACB FOXRED2 CDK6 ADGRL1 HOXB3 AFF1 TRARG1 AHCYL1 PIK3R2 SLC7A1 CHERP TNPO2 MT-ND4L FAM168B SLC46A1 PCED1B POM121C ZNF512B TM7SF2
CS WRNIP1 CHRDL1 ARHGAP35 LIPE KMT2D NETO1 PPP1R1A ADCY6 SH3BGRL3 SMG7 CASKIN2 SMARCD1 SETD1A MTARC2 TRIM44 HLA-E ADH1B EIF4EBP2 GSE1 PABPN1 FRG2GP SREBF1 GPIHBP1 HNRNPUL2
ERGIC1 MT-ATP6 PTPN23 HNRNPA3 HOXA10 NCOA6 DIPK1B ILF3 MTSS2 SLC25A6 TNRC18 PLBD2 SIX5 CUX1 SNTB1 PPDPF RAI1 GTF2I GPT2 SCARB1 SHANK3 SORBS3 PRXL2A ZNF358 ATAD3C
LRP3 ADGRG6 CERS6 ERF MLXIPL MLLT1 DPY19L2 CAPNS1 CNN2P2 ATF7 TMSB4X MLEC ANP32A SREBF2 TGFBRAP1 CLUH GIT1 TMEM240 SMARCA4 RPS13P2 CYTIP PABPC1 RETSAT ISG20 CBX4
NRIP1 CD81 LRRC58 ZNF629 ZDHHC8 IRF2BP1 DDTL B4GALT6 MEN1 PCBD1 LEP SIK2 GSK3B THRSP RPS6 FADS2 ALDH2 PRPF19 TRAC PGRMC2 HLF CIC NPR1 MAVS OSTF1
TMT1A RFX7 SORBS1 MXD4 FOXM1 CD53 POLR3H ZNF598 VEGFB SCD OR5M8 ANKRD11 BPNT2 SAMD1 DGAT2 GNB1 ARPC4 EPN1 SF3A1 CD48 CEBPA PATL1 POGZ KAT2A ZCCHC24
PIM2 CAT IGHV3-22 HHEX CRTAP PLIN4 SYNGAP1 SYVN1 LTB4R2 HNRNPA0 LPL CIZ1 HOXC6 ALDH4A1 ATXN2 ANKRD52 TAP1 RERE SFPQ LMO2 RBM15B SLC25A23 CD247 UTP3 TARBP1
IL2RG URI1 ZMYM3 MED12 SLC5A2 SLC25A29 MSRB3 DAG1 MT-CO1 UHRF1 TSKU NME4 MLXIP SLC25A10 HADH MSRB2 HOXA9 PRKACA KCTD15 CREB3L2 FAM30B GNAQ RAPGEF3 CABLES1 LRRC75A
